Gene list: LP-1
Species: Homo sapiens
Database: Harmonizome dataset COSMIC Cell Line Gene CNV Profiles
Set type: cell line
Association: gene-cell line associations by copy number variation of gene across cell lines
Measurement: copy number variation by microarray

High copy number (26):
- UCHL5 (ubiquitin C-terminal hydrolase L5)
- RGS13 (regulator of G protein signaling 13)
- GLRX2 (glutaredoxin 2)
- RO60 (Ro60, Y RNA binding protein)
- MIR1278 (microRNA 1278)
- RGS2 (regulator of G protein signaling 2)
- RGS1 (regulator of G protein signaling 1)
- CDC73 (cell division cycle 73)
- RGS21 (regulator of G protein signaling 21)
- B3GALT2 (beta-1,3-galactosyltransferase 2)
- PLA2G4A (phospholipase A2 group IVA)
- RGS18 (regulator of G protein signaling 18)
- DENND1B (DENN domain containing 1B)
- LOC440704
- CFHR1 (complement factor H related 1)
- CFHR3 (complement factor H related 3)
- CRB1 (crumbs cell polarity complex component 1)
- ZBTB41 (zinc finger and BTB domain containing 41)
- CFHR4 (complement factor H related 4)
- ASPM (assembly factor for spindle microtubules)
- CFHR2 (complement factor H related 2)
- MIR4735 (microRNA 4735)
- CFHR5 (complement factor H related 5)
- F13B (coagulation factor XIII B chain)
- CFH (complement factor H)
- KCNT2 (potassium sodium-activated channel subfamily T member 2)

Low copy number (9):
BCL2L11, ACOXL, TENT5C, IGHE, MPHOSPH8, ANKRD20A9P, LINC00417, IGHD, IGHG1
